SDCBP (Homo sapiens): relations recorded in curated interaction databases

SDCBP interacts with ABCB6 (IntAct) [PMID 26787460]; ABI2 (IntAct/BioGRID) [PMID 25416956, 29892012]; ACTC1 (BioGRID) [PMID 30890647]; AFF4 (IntAct) [PMID 26787460]; AIM2 (IntAct/BioGRID) [PMID 25665578]; AIMP1 (IntAct/BioGRID) [PMID 26186194, 28514442, 33961781]; AIMP2 (IntAct/BioGRID) [PMID 26186194, 28514442, 33961781]; AIRIM (IntAct/BioGRID) [PMID 25416956]; ANKRD28 (IntAct/BioGRID) [PMID 26186194, 28514442, 33961781]; ANKRD33 (IntAct/BioGRID) [PMID 32296183]; ANKRD36B (IntAct/BioGRID) [PMID 32296183]; ANKRD40 (IntAct/BioGRID) [PMID 25416956]; ANP32B (IntAct/BioGRID) [PMID 25416956, 32296183]; APIP (IntAct/BioGRID) [PMID 25416956]; ARFIP2 (IntAct/BioGRID) [PMID 32296183]; ARL6IP1 (IntAct/BioGRID) [PMID 32296183]; ATXN1 (IntAct) [PMID 32814053]; BCL2L15 (IntAct/BioGRID) [PMID 25416956]; BEND7 (IntAct/BioGRID) [PMID 32296183]; BIRC3 (BioGRID) [PMID 30948266]; BRINP2 (IntAct) [PMID 26787460]; C11orf68 (IntAct/BioGRID) [PMID 25416956, 32296183]; C1orf35 (IntAct/BioGRID) [PMID 32296183]; C2CD2L (IntAct/BioGRID) [PMID 32296183]; CABP5 (IntAct/BioGRID) [PMID 32296183].
SDCBP interacts with CADM1 (HPRD) [PMID 12202822]; CADPS (IntAct/BioGRID) [PMID 25416956]; CALCOCO2 (IntAct/BioGRID) [PMID 25416956]; CALM1 (IntAct/BioGRID) [PMID 32296183]; CALM2 (IntAct/BioGRID) [PMID 32296183]; CALM3 (IntAct/BioGRID) [PMID 32296183]; CAV2 (IntAct/BioGRID) [PMID 32296183]; CBR1 (IntAct) [PMID 25416956]; CBR3 (IntAct/BioGRID) [PMID 25416956, 25910212, 31515488, 32296183]; CBY2 (IntAct/BioGRID) [PMID 27107012]; CCDC102B (IntAct/BioGRID) [PMID 25416956]; CCDC106 (IntAct/BioGRID) [PMID 32296183]; CCDC136 (IntAct) [PMID 30886144]; CD6 (IntAct/HPRD) [PMID 16034076]; CD63 (BioGRID) [PMID 22660413, 35220892]; CD9 (BioGRID) [PMID 35220892]; CDA (IntAct/BioGRID) [PMID 25416956, 32296183]; CDC34 (IntAct/BioGRID) [PMID 25416956, 32296183]; CDC42 (BioGRID) [PMID 31871319]; CDCP1 (IntAct/BioGRID) [PMID 25416956, 32296183]; CDH1 (BioGRID/HPRD) [PMID 11179419, 25468996]; CDIPT (IntAct/BioGRID) [PMID 25416956]; CDK7 (BioGRID) [PMID 36042349]; CDKN2D (IntAct/BioGRID) [PMID 32296183]; CEP170 (IntAct/BioGRID) [PMID 26638075].
SDCBP interacts with CEP55 (IntAct/BioGRID) [PMID 25416956, 32296183]; CEP85 (IntAct/BioGRID) [PMID 32296183]; CFTR (IntAct) [PMID 36012204]; CGAS (BioGRID) [PMID 30471916]; CGGBP1 (IntAct/BioGRID) [PMID 25416956]; CHIC2 (IntAct/BioGRID) [PMID 32296183]; CHMP1A (IntAct/BioGRID) [PMID 32296183]; CLK2 (IntAct/BioGRID) [PMID 25416956]; CLK3 (IntAct/BioGRID) [PMID 25416956, 32296183]; CMTM5 (IntAct/BioGRID) [PMID 25416956, 32296183]; CNOT1 (IntAct/BioGRID) [PMID 26496610]; COX4I1 (IntAct/BioGRID) [PMID 25416956, 31515488]; CRX (IntAct/BioGRID) [PMID 32296183]; CRYAA (IntAct/BioGRID) [PMID 25416956, 31515488, 32296183]; CT45A1 (IntAct/BioGRID) [PMID 32296183]; CT45A10 (IntAct/BioGRID) [PMID 25416956, 32296183]; CT45A3 (IntAct/BioGRID) [PMID 25416956, 32296183]; CT45A5 (IntAct/BioGRID) [PMID 25416956, 32296183]; CTBP2 (IntAct/BioGRID) [PMID 32296183]; CTDSP1 (IntAct/BioGRID) [PMID 32296183]; CTNNA1 (HPRD) [PMID 11179419]; CTNNB1 (HPRD) [PMID 11179419]; CUTC (IntAct/BioGRID) [PMID 25416956, 32296183]; DARS1 (IntAct/BioGRID) [PMID 26186194, 28514442, 33961781]; DCTD (IntAct/BioGRID) [PMID 25416956, 32296183].
SDCBP interacts with DCTPP1 (IntAct/BioGRID) [PMID 25416956]; DDRGK1 (BioGRID) [PMID 32807901]; DDX39B (IntAct/BioGRID) [PMID 32296183]; DERL3 (IntAct/BioGRID) [PMID 32296183]; DMC1 (IntAct/BioGRID) [PMID 25416956, 25910212, 31515488]; DMWD (IntAct) [PMID 32814053]; DNM2 (IntAct/BioGRID) [PMID 32296183]; DRAP1 (IntAct/BioGRID) [PMID 27107012, 32296183]; DTNBP1 (IntAct/BioGRID) [PMID 25416956]; DYNLT1 (IntAct/BioGRID) [PMID 32296183]; DYRK1A (BioGRID) [PMID 30979931]; EAF1 (IntAct/BioGRID) [PMID 25416956]; EDAR (BioGRID) [PMID 33961781]; EDARADD (IntAct/BioGRID) [PMID 25416956]; EEF1E1 (IntAct/BioGRID) [PMID 26186194, 28514442, 33961781]; EFNB1 (BioGRID/HPRD) [PMID 9920925]; EFNB2 (BIND/HPRD) [PMID 10473577, 11152476]; EFTUD2 (BioGRID) [PMID 28515276]; EGLN1 (IntAct) [PMID 26787460]; EIF1AD (IntAct/BioGRID) [PMID 25416956, 32296183]; EIF5A (IntAct/BioGRID) [PMID 32296183]; EIF5A2 (IntAct/BioGRID) [PMID 25416956, 32296183]; ELAVL1 (IntAct/BioGRID) [PMID 25416956]; EMILIN3 (IntAct/BioGRID) [PMID 32296183]; ENOX1 (IntAct/BioGRID) [PMID 25416956].
SDCBP interacts with ENTR1 (IntAct/BioGRID) [PMID 25416956]; EPHA7 (BIND) [PMID 11152476]; EPHB2 (HPRD) [PMID 9883737]; EPRS1 (IntAct/BioGRID) [PMID 26186194, 28514442, 33961781]; ERICH2 (IntAct/BioGRID) [PMID 25416956]; ESR1 (IntAct/BioGRID) [PMID 31527615]; EWSR1 (BioGRID) [PMID 24999758]; EXOSC4 (IntAct/BioGRID) [PMID 32296183]; EZH2 (BioGRID) [PMID 24457600]; FADD (IntAct/BioGRID) [PMID 32296183]; FAM118A (IntAct/BioGRID) [PMID 25416956]; FAM118B (IntAct/BioGRID) [PMID 25416956]; FAM8A1 (IntAct/BioGRID) [PMID 28514442, 33961781]; FAM9A (IntAct/BioGRID) [PMID 32296183]; FAM9B (IntAct/BioGRID) [PMID 25416956, 32296183]; FFAR1 (BioGRID) [PMID 33961781]; FHL3 (IntAct/BioGRID) [PMID 32296183]; FHL5 (IntAct/BioGRID) [PMID 32296183]; FLAD1 (IntAct/BioGRID) [PMID 25416956, 31515488]; FOXA1 (BioGRID) [PMID 30572598]; FOXE1 (IntAct) [PMID 31585087]; FOXP2 (IntAct/BioGRID) [PMID 25416956]; FTH1 (IntAct/BioGRID) [PMID 25416956, 31515488]; FTL (IntAct/BioGRID) [PMID 25416956, 32296183, 33961781]; FYN (IntAct/BioGRID) [PMID 31413325, 33961781].
SDCBP interacts with FZD3 (IntAct) [PMID 18256285]; FZD7 (IntAct) [PMID 18256285]; FZD8 (IntAct) [PMID 18256285]; GAL3ST1 (IntAct) [PMID 26787460]; GET4 (IntAct/BioGRID) [PMID 32296183]; GGPS1 (IntAct/BioGRID) [PMID 32296183]; GKAP1 (IntAct/BioGRID) [PMID 32296183]; GNMT (IntAct/BioGRID) [PMID 25416956]; GOLT1B (IntAct/BioGRID) [PMID 32296183]; GPATCH11 (IntAct/BioGRID) [PMID 25416956, 32296183]; GPR37 (BioGRID) [PMID 24749734]; GPRC5B (IntAct/BioGRID) [PMID 28514442, 33961781]; GRIA1 (BioGRID/HPRD) [PMID 11891216]; GRIA2 (BioGRID/HPRD) [PMID 11891216]; GRIA3 (BioGRID/HPRD) [PMID 11891216]; GRIA4 (BioGRID/HPRD) [PMID 11891216]; GRIK1 (BioGRID/HPRD) [PMID 12597860]; GRIK2 (BioGRID/HPRD) [PMID 12597860]; GRM2 (BioGRID) [PMID 11891216]; GRM3 (BioGRID/HPRD) [PMID 11891216]; GRM7 (BIND/BioGRID) [PMID 11891216]; GRXCR1 (IntAct/BioGRID) [PMID 32296183]; GSC2 (IntAct/BioGRID) [PMID 32296183]; GSG1 (IntAct/BioGRID) [PMID 32296183]; H1-4 (BioGRID) [PMID 35831314].
SDCBP interacts with H2BC10 (IntAct/BioGRID) [PMID 25281560]; H2BC4 (IntAct/BioGRID) [PMID 25281560]; H2BC6 (IntAct/BioGRID) [PMID 25281560]; H2BC7 (IntAct/BioGRID) [PMID 25281560]; H2BC8 (IntAct/BioGRID) [PMID 25281560]; H4C1 (BioGRID) [PMID 30804502]; H4C11 (BioGRID) [PMID 30804502]; H4C12 (BioGRID) [PMID 30804502]; H4C13 (BioGRID) [PMID 30804502]; H4C14 (BioGRID) [PMID 30804502]; H4C15 (BioGRID) [PMID 30804502]; H4C16 (BioGRID) [PMID 30804502]; H4C2 (BioGRID) [PMID 30804502]; H4C3 (BioGRID) [PMID 30804502]; H4C4 (BioGRID) [PMID 30804502]; H4C5 (BioGRID) [PMID 30804502]; H4C6 (BioGRID) [PMID 30804502]; H4C8 (BioGRID) [PMID 30804502]; H4C9 (BioGRID) [PMID 30804502]; HBA1 (BioGRID) [PMID 33961781]; HBA2 (BioGRID) [PMID 33961781]; HBB (BioGRID) [PMID 33961781]; HBD (BioGRID) [PMID 33961781]; HDAC7 (IntAct) [PMID 26787460]; HEXIM2 (IntAct/BioGRID) [PMID 32296183].
SDCBP interacts with HHAT (IntAct/BioGRID) [PMID 32296183]; HIVEP1 (BioGRID) [PMID 21988832]; HMBOX1 (IntAct/BioGRID) [PMID 32296183]; HMGB3 (IntAct/BioGRID) [PMID 25416956, 31515488, 32296183]; HNRNPC (IntAct/BioGRID) [PMID 25416956, 32296183]; HOMER3 (IntAct/BioGRID) [PMID 32296183]; HOMEZ (IntAct/BioGRID) [PMID 25416956, 32296183]; HOXA1 (IntAct/BioGRID) [PMID 25416956, 32296183]; HOXA7 (IntAct/BioGRID) [PMID 32296183]; HPRT1 (IntAct/BioGRID) [PMID 25416956, 31515488, 32296183]; HSBP1 (IntAct/BioGRID) [PMID 25416956, 32296183]; HSCB (IntAct/BioGRID) [PMID 28380382]; HSF2BP (IntAct/BioGRID) [PMID 32296183]; HTT (IntAct) [PMID 32814053]; HULC (BioGRID) [PMID 32572027]; HUS1 (IntAct/BioGRID) [PMID 32296183]; IARS1 (IntAct/BioGRID) [PMID 26186194, 28514442, 33961781]; ID3 (IntAct/BioGRID) [PMID 32296183]; IFI16 (BioGRID) [PMID 25693804]; IFITM1 (BioGRID) [PMID 34709727]; IFITM3 (BioGRID) [PMID 34709727]; IFNGR1 (BioGRID) [PMID 33961781]; IFNL3 (IntAct) [PMID 26787460]; IGFBP6 (IntAct/BioGRID) [PMID 32296183]; IHO1 (IntAct/BioGRID) [PMID 25416956].
SDCBP interacts with IKZF1 (IntAct/BioGRID) [PMID 25416956]; IL5RA (BIND/IntAct/BioGRID/HPRD) [PMID 11498591, 12842047]; ILK (BioGRID) [PMID 26172215]; INKA1 (BioGRID) [PMID 33961781]; INO80E (IntAct/BioGRID) [PMID 25416956, 32296183]; ITGA4 (BioGRID) [PMID 22623428]; KARS1 (BioGRID) [PMID 33961781]; KATNBL1 (IntAct/BioGRID) [PMID 32296183]; KBTBD4 (BioGRID) [PMID 33417871]; KCNH1 (IntAct/BioGRID) [PMID 25416956]; KCNJ2 (IntAct/BioGRID) [PMID 32296183]; KCNV1 (IntAct) [PMID 26787460]; KCTD1 (IntAct/BioGRID) [PMID 25416956, 32296183]; KCTD6 (IntAct/BioGRID) [PMID 25416956, 32296183]; KCTD9 (IntAct/BioGRID) [PMID 25416956, 32296183]; KHDRBS2 (IntAct/BioGRID) [PMID 25416956, 32296183]; KIF14 (BioGRID) [PMID 31586073]; KIF1B (IntAct) [PMID 32814053]; KIFC3 (IntAct) [PMID 30886144]; KLHL12 (IntAct/BioGRID) [PMID 25416956, 27107012, 32296183]; KLHL2 (IntAct/BioGRID) [PMID 25416956, 30886144]; KRT14 (IntAct/BioGRID) [PMID 32296183]; KRT2 (IntAct) [PMID 11102519]; KRTAP1-3 (IntAct/BioGRID) [PMID 32296183]; KRTAP1-5 (IntAct/BioGRID) [PMID 32296183].
SDCBP interacts with KRTAP10-3 (BioGRID) [PMID 25416956]; KRTAP10-7 (IntAct/BioGRID) [PMID 25416956]; KRTAP5-9 (IntAct/BioGRID) [PMID 25416956, 32296183]; LAMTOR1 (BioGRID) [PMID 33961781, 34079125]; LARS1 (IntAct/BioGRID) [PMID 26186194, 28514442, 33961781]; LCOR (IntAct) [PMID 35914814]; LDB2 (IntAct/BioGRID) [PMID 32296183]; LDHB (IntAct/BioGRID) [PMID 32296183]; LDOC1 (IntAct/BioGRID) [PMID 25416956, 32296183]; LEPROTL1 (IntAct/BioGRID) [PMID 32296183]; LGALS1 (BioGRID) [PMID 33961781]; LGALS2 (IntAct/BioGRID) [PMID 25416956, 30886144, 32296183]; LGALS3 (BioGRID) [PMID 34225486]; LGALS8 (IntAct/BioGRID) [PMID 26186194, 28514442, 33961781, 34225486]; LGALS9 (BioGRID) [PMID 31995728]; LITAF (IntAct/BioGRID) [PMID 28514442, 33961781]; LMNA (BioGRID) [PMID 22412018]; LSM6 (IntAct/BioGRID) [PMID 25416956, 32296183]; LTBR (IntAct/BioGRID) [PMID 26186194, 28514442, 33961781]; LURAP1L (IntAct/BioGRID) [PMID 32296183]; LZTFL1 (IntAct/BioGRID) [PMID 25416956, 32296183]; MAD2L1 (IntAct/BioGRID) [PMID 25416956]; MANSC1 (IntAct/BioGRID) [PMID 28514442, 33961781]; MAPK9 (IntAct/BioGRID) [PMID 32296183]; MAPRE3 (IntAct/BioGRID) [PMID 25416956, 32296183].
SDCBP interacts with MARS1 (IntAct/BioGRID) [PMID 26186194, 28514442, 33961781]; MATN4 (IntAct/BioGRID) [PMID 32296183]; MBD3 (IntAct/BioGRID) [PMID 25416956]; MED4 (IntAct/BioGRID) [PMID 25416956]; MEOX1 (IntAct/BioGRID) [PMID 32296183]; MEOX2 (IntAct/BioGRID) [PMID 30886144, 32296183]; MGLL (IntAct/BioGRID) [PMID 32296183]; MID2 (IntAct/BioGRID) [PMID 25416956]; MINDY3 (IntAct/BioGRID) [PMID 32296183]; MKRN1 (IntAct/BioGRID) [PMID 32296183]; MOBP (IntAct/BioGRID) [PMID 32296183]; MRFAP1 (IntAct/BioGRID) [PMID 32296183]; MRFAP1L1 (IntAct/BioGRID) [PMID 25416956, 32296183]; MTUS2 (IntAct/BioGRID) [PMID 25416956, 32296183]; MYBPC2 (IntAct/BioGRID) [PMID 23414517]; MYLIP (IntAct/BioGRID) [PMID 32296183]; N4BP3 (IntAct/BioGRID) [PMID 32296183]; NAA40 (BioGRID) [PMID 33916271]; NADK (IntAct/BioGRID) [PMID 25416956, 31515488, 32296183]; NAGK (IntAct/BioGRID) [PMID 25416956, 32296183]; NAPB (IntAct/BioGRID) [PMID 32296183]; NECAB2 (IntAct/BioGRID) [PMID 25416956, 27107012]; NECTIN1 (IntAct) [PMID 26787460]; NECTIN3 (IntAct) [PMID 26787460]; NF2 (BIND/BioGRID/HPRD) [PMID 11432873].
SDCBP interacts with NFASC (HPRD) [PMID 11152476]; NKAPD1 (IntAct/BioGRID) [PMID 25416956, 32296183]; NOTCH2NLA (IntAct/BioGRID) [PMID 25416956]; NPC1 (BioGRID) [PMID 33144569]; NRXN1 (BIND) [PMID 11152476]; NT5C2 (IntAct/BioGRID) [PMID 25416956]; NUPR1 (BioGRID) [PMID 32780723]; OCM (IntAct/BioGRID) [PMID 32296183]; ODAM (IntAct/BioGRID) [PMID 32296183]; OPTN (IntAct/BioGRID) [PMID 32296183]; OSTF1 (IntAct/BioGRID) [PMID 25416956, 32296183]; OTUB2 (IntAct) [PMID 26787460]; PALS1 (IntAct) [PMID 25122212]; PCBD1 (IntAct/BioGRID) [PMID 32296183]; PCDHB11 (IntAct/BioGRID) [PMID 28514442, 33961781]; PCDHGA7 (BioGRID) [PMID 33961781]; PCDHGB1 (IntAct/BioGRID) [PMID 28514442, 33961781]; PCDHGB4 (IntAct/BioGRID) [PMID 28514442, 33961781]; PCYT1A (IntAct/BioGRID) [PMID 32296183]; PDCD6IP (IntAct/BioGRID) [PMID 22660413]; PDE2A (BioGRID) [PMID 33087821]; PDE4DIP (IntAct/BioGRID) [PMID 25416956, 31515488, 32296183]; PDE9A (IntAct/BioGRID) [PMID 32296183]; PDLIM4 (IntAct/BioGRID) [PMID 32296183]; PDZK1IP1 (IntAct/BioGRID) [PMID 32296183].
SDCBP interacts with PFDN5 (IntAct/BioGRID) [PMID 32296183]; PHC2 (IntAct/BioGRID) [PMID 25416956]; PHF11 (IntAct/BioGRID) [PMID 32296183]; PIH1D1 (BioGRID) [PMID 28515276]; PIH1D2 (IntAct/BioGRID) [PMID 32296183]; PNMA1 (IntAct/BioGRID) [PMID 25416956, 27107012, 32296183]; PNMA2 (IntAct/BioGRID) [PMID 25416956, 31515488, 32296183]; POLR2J (IntAct/BioGRID) [PMID 32296183]; POLR3K (IntAct/BioGRID) [PMID 32296183]; PPARA (BioGRID) [PMID 32296183]; PPP6R2 (IntAct/BioGRID) [PMID 26186194, 26787460]; PRPF38A (IntAct/BioGRID) [PMID 25416956]; PRPF40A (IntAct/BioGRID) [PMID 25416956]; PRPH (BioGRID) [PMID 34079125]; PRR13 (IntAct/BioGRID) [PMID 25416956]; PSMB3 (IntAct/BioGRID) [PMID 32296183]; PSMC6 (IntAct/BioGRID) [PMID 25416956, 32296183]; PSME2 (IntAct/BioGRID) [PMID 28514442, 32296183, 33961781]; PSTPIP1 (IntAct/BioGRID) [PMID 25416956]; PTEN (BioGRID) [PMID 26561776]; PTPRJ (BioGRID/HPRD) [PMID 12403354]; PTS (IntAct/BioGRID) [PMID 25416956, 31515488]; PUF60 (IntAct/BioGRID) [PMID 25416956]; PYCR3 (IntAct/BioGRID) [PMID 25416956, 32296183]; QARS1 (IntAct/BioGRID) [PMID 26186194, 28514442, 33961781].
SDCBP interacts with RAB11A (BioGRID) [PMID 37232246]; RAB25 (BioGRID) [PMID 37232246]; RAB5A (BioGRID/HPRD) [PMID 15014045]; RAC1 (BioGRID) [PMID 31871319]; RAC2 (BioGRID) [PMID 31871319]; RAC3 (BioGRID) [PMID 31871319]; RALY (IntAct/BioGRID) [PMID 32296183]; RANBP9 (BioGRID) [PMID 34383978, 35833506]; RARS1 (IntAct/BioGRID) [PMID 26186194, 28514442, 33961781]; RBBP8 (BioGRID) [PMID 31636387]; RBM39 (IntAct/BioGRID) [PMID 25416956]; REEP6 (IntAct/BioGRID) [PMID 25416956, 32296183]; REL (IntAct/BioGRID) [PMID 25416956, 27609421]; RHOA (BioGRID) [PMID 31871319]; RHOB (BioGRID) [PMID 31871319]; RHOC (BioGRID) [PMID 31871319]; RHOH (BioGRID) [PMID 31871319]; RHOJ (BioGRID) [PMID 31871319]; RHOQ (BioGRID) [PMID 31871319]; RHOU (BioGRID) [PMID 31871319]; RIC8A (IntAct/BioGRID) [PMID 25416956, 29892012]; RIPK3 (HPRD) [PMID 16169070]; RNF11 (BIND/IntAct/BioGRID/HPRD) [PMID 15231748, 28514442, 32814053]; RNF149 (BioGRID) [PMID 33961781]; RNH1 (IntAct/BioGRID) [PMID 25416956, 29892012, 31515488, 32296183].
SDCBP interacts with ROPN1 (IntAct/BioGRID) [PMID 25416956, 32296183]; RP9 (IntAct/BioGRID) [PMID 32296183]; RP9P (BioGRID) [PMID 25416956]; RPIA (IntAct/BioGRID) [PMID 32296183]; RPL22 (IntAct/BioGRID) [PMID 27107012, 32296183]; RPL28 (IntAct/BioGRID) [PMID 28514442]; RPRD1A (IntAct/BioGRID) [PMID 32296183]; RPRM (IntAct/BioGRID) [PMID 32296183]; RPS26 (IntAct/BioGRID) [PMID 32296183]; RRM2 (IntAct/BioGRID) [PMID 32296183]; RRS1 (IntAct/BioGRID) [PMID 32296183]; RTL8B (IntAct/BioGRID) [PMID 32296183]; RTN1 (IntAct/BioGRID) [PMID 25416956]; RUNDC3A (IntAct/BioGRID) [PMID 25416956, 32296183]; RUSF1 (IntAct/BioGRID) [PMID 28514442, 33961781]; S100B (IntAct/BioGRID) [PMID 32296183]; SAMD1 (IntAct/BioGRID) [PMID 26496610]; SCG3 (IntAct/BioGRID) [PMID 32296183]; SCLT1 (IntAct/BioGRID) [PMID 26638075]; SCML1 (IntAct/BioGRID) [PMID 32296183]; SDC1 (IntAct/BioGRID/HPRD) [PMID 11179419, 22660413]; SDC2 (IntAct/BioGRID/HPRD) [PMID 9391086, 18256285, 22660413, 31930596]; SDC3 (BIND) [PMID 11152476]; SDC4 (BIND/IntAct/HPRD) [PMID 12241528, 12842047]; SDCBP2 (HPRD) [PMID 11152476].
SDCBP interacts with SDCCAG8 (IntAct) [PMID 27224062]; SEPTIN1 (IntAct/BioGRID) [PMID 32296183]; SEPTIN3 (IntAct/BioGRID) [PMID 25416956, 32296183]; SET (IntAct/BioGRID) [PMID 25416956, 32296183]; SFT2D1 (IntAct/BioGRID) [PMID 32296183]; SIAH1 (IntAct/BioGRID) [PMID 25416956]; SLC15A4 (IntAct) [PMID 32433612]; SLC50A1 (IntAct/BioGRID) [PMID 32296183]; SLC6A5 (HPRD) [PMID 15276154]; SMARCA2 (IntAct/BioGRID) [PMID 25416956, 25910212, 26787460]; SNAP25 (HPRD) [PMID 15276154]; SNCA (IntAct) [PMID 32814053]; SNIP1 (BioGRID) [PMID 35945219]; SNRPA (IntAct/BioGRID) [PMID 32296183]; SNX1 (IntAct/BioGRID) [PMID 32296183]; SOX2 (BioGRID) [PMID 34732716]; SOX4 (BioGRID/HPRD) [PMID 11498591]; SP8 (IntAct) [PMID 26787460]; SPANXN3 (IntAct/BioGRID) [PMID 32296183]; SPRED1 (IntAct) [PMID 32814053]; SQSTM1 (BioGRID) [PMID 33545068]; SRC (IntAct/DIP) [PMID 18832467]; SREK1IP1 (IntAct/BioGRID) [PMID 25416956, 32296183]; SRSF11 (IntAct/BioGRID) [PMID 25416956, 32296183]; SRSF3 (IntAct/BioGRID) [PMID 32296183].
SDCBP interacts with SRSF7 (IntAct/BioGRID) [PMID 25416956, 32296183]; SSC5D (IntAct/BioGRID) [PMID 32296183]; SSNA1 (IntAct/BioGRID) [PMID 25416956, 32296183]; STX1A (HPRD) [PMID 15276154]; SUB1 (IntAct/BioGRID) [PMID 32296183]; SULT1B1 (IntAct/BioGRID) [PMID 25416956]; SWSAP1 (IntAct) [PMID 31665741]; SYNGR1 (IntAct/BioGRID) [PMID 32296183]; SYPL1 (IntAct/BioGRID) [PMID 32296183]; SYS1 (IntAct/BioGRID) [PMID 32296183]; TARS3 (IntAct/BioGRID) [PMID 26186194, 28514442, 33961781]; TBC1D3H (IntAct) [PMID 26787460]; TCF21 (IntAct/BioGRID) [PMID 32296183]; TCF4 (IntAct/BioGRID) [PMID 30886144, 32296183]; TDO2 (IntAct/BioGRID) [PMID 24722188, 25416956, 32296183]; TEKT1 (IntAct/BioGRID) [PMID 25416956]; TFCP2 (IntAct/BioGRID) [PMID 25416956]; TFIP11 (IntAct) [PMID 30886144]; TGFA (BIND/HPRD) [PMID 10230395, 11152476]; THG1L (IntAct/BioGRID) [PMID 25416956]; TIFA (IntAct/BioGRID) [PMID 25416956, 27107012, 32296183]; TKFC (IntAct/BioGRID) [PMID 25416956]; TLE5 (IntAct/BioGRID) [PMID 25416956, 27107012]; TMCO2 (IntAct/BioGRID) [PMID 32296183]; TMEM17 (IntAct/BioGRID) [PMID 32296183].
SDCBP interacts with TMEM192 (BioGRID) [PMID 33545068]; TMEM223 (IntAct/BioGRID) [PMID 28514442]; TMEM239 (IntAct/BioGRID) [PMID 25416956, 32296183]; TMEM276 (IntAct/BioGRID) [PMID 32296183]; TNFAIP8 (IntAct/BioGRID) [PMID 25416956, 32296183]; TNFAIP8L3 (IntAct/BioGRID) [PMID 32296183]; TNFRSF10A (IntAct/BioGRID) [PMID 28514442, 33961781]; TNIP1 (BioGRID) [PMID 36898370]; TNIP2 (BioGRID) [PMID 27609421]; TNKS (IntAct/BioGRID) [PMID 32296183]; TOLLIP (BioGRID) [PMID 33545068]; TRAF5 (IntAct/BioGRID) [PMID 25416956, 27107012, 32296183]; TRAF6 (BioGRID) [PMID 18234474]; TRARG1 (BioGRID) [PMID 32296183]; TRIM27 (IntAct/BioGRID) [PMID 25416956]; TRIM32 (IntAct/BioGRID) [PMID 25416956, 31515488, 32296183]; TRIM38 (IntAct/BioGRID) [PMID 25416956]; TRIM54 (IntAct/BioGRID) [PMID 25416956, 32296183]; TRIM67 (BioGRID) [PMID 36215168]; TRIP13 (IntAct/BioGRID) [PMID 32296183]; TSC1 (IntAct) [PMID 32814053]; TSN (IntAct/BioGRID) [PMID 32296183]; TSPAN3 (BioGRID) [PMID 26186194, 33961781]; UBB (IntAct/BioGRID) [PMID 32296183]; UBC (BioGRID) [PMID 16196087, 28190767].
SDCBP interacts with UBE2A (IntAct/BioGRID) [PMID 25416956, 32296183]; UBE2K (IntAct/BioGRID) [PMID 32296183]; UBE2R2 (IntAct/BioGRID) [PMID 32296183]; UFL1 (BioGRID) [PMID 32807901]; ULK1 (BioGRID/HPRD) [PMID 15014045]; UNK (BioGRID) [PMID 25737280]; VAMP2 (HPRD) [PMID 15276154]; VAPB (IntAct) [PMID 32814053]; VCAM1 (IntAct/BioGRID) [PMID 19738201, 22623428]; WASHC1 (BioGRID) [PMID 32296183]; WASHC3 (IntAct/BioGRID) [PMID 25416956, 32296183]; WASL (IntAct/BioGRID) [PMID 25416956, 32296183]; WDR91 (IntAct) [PMID 16169070]; WFS1 (IntAct) [PMID 32814053]; WRAP73 (IntAct/BioGRID) [PMID 26186194, 28514442, 33961781]; YIF1A (IntAct/BioGRID) [PMID 32296183]; ZBTB14 (IntAct/BioGRID) [PMID 25416956]; ZBTB8A (IntAct/BioGRID) [PMID 25416956, 32296183]; ZCCHC10 (IntAct/BioGRID) [PMID 25416956]; ZCCHC17 (IntAct/BioGRID) [PMID 25416956, 32296183]; ZDHHC5 (IntAct) [PMID 31402609]; ZFTRAF1 (BioGRID) [PMID 32296183]; ZMYND12 (IntAct/BioGRID) [PMID 32296183]; ZNF343 (IntAct/BioGRID) [PMID 32296183]; ZNF485 (IntAct/BioGRID) [PMID 32296183].
SDCBP interacts with ZNF660 (IntAct/BioGRID) [PMID 32296183]; ZNF768 (IntAct/BioGRID) [PMID 32296183]; ZRANB1 (IntAct/BioGRID) [PMID 32296183]; ZSCAN23 (IntAct/BioGRID) [PMID 32296183].
SDCBP is in a complex with PDCD6IP (IntAct) [PMID 14681455, 16533050, 22743708]; SDC1 (IntAct) [PMID 14681455, 16533050, 22743708].